Organism: Rattus norvegicus
Source: Gene Ontology annotations
Aspect: molecular function
Evidence codes: IBA biological aspect of ancestor; IEA electronic annotation; ISO sequence orthology

Genes annotated directly (7):
- Camk2d (calcium/calmodulin-dependent protein kinase II delta): enables, ISO
- Commd1 (copper metabolism domain containing 1): enables, ISO
- Nedd4 (NEDD4 E3 ubiquitin protein ligase): enables, IBA; ISO
- Nedd4l (NEDD4 like E3 ubiquitin protein ligase): enables, IEA; ISO
- Pcsk9 (proprotein convertase subtilisin/kexin type 9): enables, IEA; ISO
- Scn1b: enables, IBA; ISO
- Scn3b: enables, IBA

GO term: sodium channel inhibitor activity
Binds to and stops, prevents, or reduces the activity of a sodium channel.
Identifier: GO:0019871
Parent terms: is a ion channel inhibitor activity; is a sodium channel regulator activity
